Relations of Homo sapiens EFCAB2 in MSigDB transcription factor motif sets, through Pathway Commons

EFCAB2 has its expression controlled by SREBF1; YY1.